Abnormal basal ganglia MRI signal intensity
Homo sapiens, Human Phenotype Ontology gene annotations

A deviation from normal signal on magnetic resonance imaging (MRI) of the basal ganglia.

Identifier: HP:0012751
Parent terms: is a Abnormal basal ganglia morphology
Child terms with annotated genes: Focal T2 hyperintense basal ganglia lesion (29); Focal T2 hypointense basal ganglia lesion (2); T2 hypointense basal ganglia (3)

Genes with this phenotype in their diseases (15):
- ETHE1 (ETHE1 persulfide dioxygenase): Ethylmalonic encephalopathy (ORPHA:51188, frequent)
- MT-ATP6 (mitochondrially encoded ATP synthase 6): NARP syndrome (ORPHA:644, frequent)
- GLI3 (GLI family zinc finger 3): Pallister-Hall syndrome (ORPHA:672, frequent)
- ALG2 (ALG2 alpha-1,3/1,6-mannosyltransferase): ALG2-CDG (ORPHA:79326, occasional)
- SLC30A10 (solute carrier family 30 member 10): Cirrhosis-dystonia-polycythemia-hypermanganesemia syndrome (ORPHA:309854, frequent)
- MFF (mitochondrial fission factor): MFF-related encephalopathy due to mitochondrial and peroxisomal fission defect (ORPHA:485421, frequent)
- GTPBP3 (GTP binding protein 3, mitochondrial): Combined oxidative phosphorylation defect type 23 (ORPHA:444013, occasional)
- ABCB7 (ATP binding cassette subfamily B member 7): X-linked sideroblastic anemia with ataxia (OMIM:301310, 1/1)
- MICU1 (mitochondrial calcium uptake 1): Proximal myopathy with extrapyramidal signs (ORPHA:401768, frequent)
- NADK2 (NAD kinase 2, mitochondrial): Progressive encephalopathy with leukodystrophy due to DECR deficiency (ORPHA:431361, frequent)
- IARS2 (isoleucyl-tRNA synthetase 2, mitochondrial): Leigh syndrome (ORPHA:506, frequent)
- FASTKD2 (FASTK mitochondrial RNA regulator 2): combined oxidative phosphorylation deficiency 44 (OMIM:618855)
- MRPL39 (mitochondrial ribosomal protein L39): combined oxidative phosphorylation deficiency 59 (OMIM:620646, 1/3)
- ASPA (aspartoacylase): Mild Canavan disease (ORPHA:314918, occasional)
- SUCLG1 (succinate-CoA ligase GDP/ADP-forming subunit alpha): Fatal infantile lactic acidosis with methylmalonic aciduria (ORPHA:17, very frequent)

Further genes annotated to more specific terms (28):
ASL COQ8A GCDH GFAP GLB1 LRPPRC MECR MT-ND1 MT-ND2 MT-ND3 MT-ND4 MT-ND5 MT-ND6 MT-TK MT-TL1 MT-TV MT-TW NDUFS1 NDUFS4 NOTCH3 PDE10A PDHA1 PDSS2 PRNP SCO2
SPG11 TACO1 VPS11
